Compound: PD232318
Species: Homo sapiens
Database: Probes & Drugs

Targets (10):
- FBXO3 (F-box protein 3): biochemical pActivity 4.75
- HTT (huntingtin): biochemical pActivity 4.8
- KDM4E (lysine demethylase 4E): biochemical pActivity 5.2
- KMT2A (lysine methyltransferase 2A): biochemical pActivity 4.7
- L3MBTL1 (L3MBTL histone methyl-lysine binding protein 1): biochemical pActivity 4.6
- LMNA (lamin A/C): biochemical pActivity 4.5
- MAPT (microtubule associated protein tau): biochemical pActivity 4.82
- MEN1 (menin 1): biochemical pActivity 4.7
- RORC (RAR related orphan receptor C): biochemical pActivity 5.6
- SKA: biochemical pActivity 6.05
